kle-2
Caenorhabditis elegans, WormEnrichr library PPI Hubs BioGRID 2018

Set type: interaction partners of the named gene

Genes (10):
- vps-4 (vesicle-fusing ATPase)
- npp-9 (Nuclear Pore complex Protein)
- ran-4 (putative nuclear transport factor 2)
- imb-3 (Importin N-terminal domain-containing protein)
- zyg-8 (Serine/threonine-protein kinase zyg-8)
- pygl-1 (Alpha-1,4 glucan phosphorylase)
- mbk-2 (Dual specificity tyrosine-phosphorylation-regulated kinase mbk-2)
- pab-1 (Polyadenylate-binding protein)
- ran-1 (GTP-binding nuclear protein ran-1)
- capg-2 (CAP-G condensin subunit)
